Organism: Rattus norvegicus
Source: Alliance of Genome Resources disease annotations
Evidence codes: IEA electronic annotation

Associated genes (1):
- Tek (TEK receptor tyrosine kinase): implicated via orthology, IEA based on TEK (Hsa)

Disease: multiple cutaneous and mucosal venous malformations
A vein disease that is characterized by multiple bluish cutaneous or mucosal venous lesions that has material basis in heterozygous mutation in the TEK gene on chromosome 9p21.
Identifier: DOID:0050792
Synonyms: cutaneomucosal venous malformation; mucocutaneous venous malformations; VMCM; VMCM1
Parent terms: is a autosomal dominant disease; is a arteriovenous malformation; is a skin disease; is a vein disease
